Organism: Mus musculus
Source: Gene Ontology annotations
Aspect: biological process
Evidence codes: IDA direct assay; IEA electronic annotation; IMP mutant phenotype; ISO sequence orthology; ISS sequence or structural similarity

Genes annotated directly (5):
- Bmp4 (bone morphogenetic protein 4): acts upstream of or within, IDA PMID:7799920
- Kdm6b (KDM1 lysine (K)-specific demethylase 6B): involved in, IMP PMID:23856522
- Inhba (inhibin beta-A): acts upstream of or within, IDA PMID:7799920
- Kdm6a (lysine (K)-specific demethylase 6A): acts upstream of or within, IMP PMID:22949634
- Hmga2 (high mobility group AT-hook 2): involved in, ISS; ISO

Genes annotated directly: involved in, IEA (5):
- Itga2 (integrin alpha 2)
- Itga3 (integrin alpha 3)
- Itga8 (integrin alpha 8)
- Itgb1 (integrin beta 1 (fibronectin receptor beta))
- Itgb3 (integrin beta 3)

Further genes annotated to more specific terms (13):
- Foxc2 (forkhead box C2)
- Taf10 (TATA-box binding protein associated factor 10)
- Pou5f1 (POU domain, class 5, transcription factor 1)
- Nanog (Nanog homeobox)
- Tal1 (T cell acute lymphocytic leukemia 1)
- Smad1 (SMAD family member 1)
- Foxf1 (forkhead box F1)
- Nodal (nodal growth differentiation factor)
- Pax2 (paired box 2)
- Eya1 (EYA transcriptional coactivator and phosphatase 1)
- Six2 (sine oculis-related homeobox 2)
- Hoxa11 (homeobox A11)
- Wnt3a (WNT family member 3A)

GO term: mesodermal cell differentiation
The process in which a relatively unspecialized cell acquires the specialized features of a mesoderm cell.
Identifier: GO:0048333
Synonyms: mesoderm cell differentiation
Parent terms: is a cell differentiation; part of mesoderm formation
Child terms with annotated genes: mesodermal cell fate commitment (11); axial mesodermal cell differentiation (1); paraxial mesodermal cell differentiation (2); lateral mesodermal cell differentiation (2); intermediate mesodermal cell differentiation (1); hemangioblast cell differentiation (1)
